# Budd-Chiari syndrome

Organism: Homo sapiens
Source: Enrichr library Rare Diseases GeneRIF ARCHS4 Predictions
Set type: genes associated with a disease
Resource: https://www.ncbi.nlm.nih.gov/gene/about-generif

Genes (200):
SERPINC1 MBL2 SLC22A1 UGT1A9 ACSM2A FGB C6 A1CF APOB ASGR1 SERPINF2 TF GJB1 CYP4F2 ANGPTL3 HPN AHSG CYP8B1 CFH SLC28A1 FGA A1BG UGT1A4 SERPINA7 MLXIPL
MST1P2 APOF ANG HAO1 AMBP SERPINA5 CYP2D6 CES1 NR1I2 AFM F2 ACSM2B ACSM5 SULT2A1 APOC4-APOC2 F10 PLA2G12B ADH4 APOA5 HPR SLC25A47 ABCC6 ORM2 F9 PIPOX
HP HMGCS2 ABCB4 HPD C4A CYP2C9 CYP2C18 RBP4 CYP2E1 PGLYRP2 CFHR5 HNF4A CFHR1 ABCB11 UGT2B7 FTCD BAAT AGXT2 SERPINA1 TFR2 PLGLB2 C8B UGT2B10 ARG1 TM4SF5
ALB SLC10A1 FGG ABCG8 SLC2A2 SERPINA10 MTND4P20 HGFAC BHMT G6PC1 CYP2A6 DPYS GLYCTK APCS F5 SMLR1 EHHADH CFHR4 PROC NR1H4 ITIH2 HPX ITIH1 ADH6 C2
SAA4 CYP2B6 ITIH4 ALDH4A1 ACOT12 SLC22A7 ABCG5 APOA2 SERPINA4 CFI C4B APOC1 PON1 ITIH3 SLC39A14 UROC1 UGT2B15 FMO3 RP5-966M1.6 PAH CYP2C8 SLC13A5 F7 OTC HGD
HSD17B6 C9 MAT1A TDO2 HAO2 ORM1 SEC16B ENTPD5 ABCC2 ACOX2 F12 C3 CYP4F3 SERPIND1 CFHR3 MST1 HABP2 UGT2B4 CP CFB VTN HRG SARDH CPB2 APOC2
SEMA4G KNG1 APOM CPN1 AGXT MASP2 AMDHD1 CYP4A22 GCKR ASGR2 C3P1 SLC38A3 CFHR2 UGT1A3 ASL RBP5 PCSK6 GYS2 F11 SERPINA11 GLYAT APOC3 INHBC AOX1 C4BPA
AGT FGL1 GLYATL1 FMO5 C5 CYP4A11 APOH SLCO1B1 GBP7 F13B TMPRSS6 RP4-608O15.3 RGN SDS C8A GNMT AKR1C4 TAT LRG1 BHMT2 ADH1A POR PLG HYAL1 PRODH2
